# behavioral response to acetic acid induced pain

Organism: Mus musculus
Source: Gene Ontology annotations
Aspect: biological process
Evidence codes: IMP mutant phenotype

Any process that results in a change in the behaviour of an organism as a result of an acetic acid pain stimulus.

Genes annotated directly (2):
- Scn11a (sodium channel, voltage-gated, type XI, alpha): involved in, IMP PMID:19931571
- Adam11 (a disintegrin and metallopeptidase domain 11): involved in, IMP PMID:16729981

Identifier: GO:0061367
Parent terms: is a behavioral response to chemical pain
